Gene list: P70S6KB
Species: Homo sapiens
Database: Harmonizome dataset Kinase Library Serine Threonine Kinome Atlas
Description: ribosomal protein S6 kinase, 70kDa, polypeptide 2. This gene encodes a member of the RSK (ribosomal S6 kinase) family of serine/threonine kinases. This kinase contains a kinase catalytic domain and phosphorylates the S6 ribosomal protein and eukaryotic translation initiation factor 4B (eIF4B). Phosphorylation of S6 leads to an increase in protein synthesis and cell proliferation. [provided by RefSeq, Jan 2015] (NCBI Entrez Gene Database, 6199)
Set type: kinase
Association: substrate-kinase associations from high-thorughput phosphoproteomics data
Measurement: protein phosphorylation by PSPA

Genes (100):
TWIST1, RBM5, FLII, PLXNB1, ARHGAP11A, APTX, OSBPL5, IER2, HUWE1, TP53RK, TRIM17, SCAF1, PDE3B, PDE3A, PFKFB2, SETD2, INTS3, LARP4B, UBE2O, WWC3, BRCA1, KIF23, MKI67, PPP1R8, PRICKLE3,
UCKL1, DMXL1, CREBZF, ESR2, ESR1, CCDC120, ZNF687, FRMD4B, TBC1D30, LDB1, PHF14, DEPDC5, GAS7, PAK3, EMSY, CTR9, WDR81, BAHD1, TRPS1, MVD, SOX9, GOLGA3, SRSF2, RBM34, CTDSPL2,
LYAR, ATRX, ANKRD33B, MIDEAS, URI1, WDR43, PRKD1, PRKD2, PRKD3, RARA, SUPT16H, KCNN2, DSP, ZFP91, SBSPON, SORBS2, ANKS1A, RIPK1, NSD2, CEP128, PHF20, PYGO2, ILDR1, CDCA2, HBP1,
GRK7, MEPCE, KANK1, ATL2, NOS3, KCNH2, PPP1R12A, PPP1R12C, EI24, KIF14, PPIP5K2, PIANP, RAP1B, ALPK3, GPR15, MAP3K11, RARG, PREX1, ZC3H13, RNF111, RFX5, SECISBP2L, BRD1, ATOSB, ZFR
